17346539-Table3
Homo sapiens, Harmonizome dataset GeneSigDB Published Gene Signatures

Study: PMID:17346539
Link: http://genesigdb.org/genesigdb/signaturedetail.jsp?signatureId=17346539-Table3
Set type: PubMedID
Association: gene-PubMedID associations by PubMedID of publication reporting gene signature
Measurement: association by data aggregation

Genes (36):
- DHRS2 (dehydrogenase/reductase 2)
- PRSS21 (serine protease 21)
- CAPN5 (calpain 5)
- COLEC11 (collectin subfamily member 11)
- B4GALT1 (beta-1,4-galactosyltransferase 1)
- AMY1C (amylase alpha 1C)
- ITGA6 (integrin subunit alpha 6)
- HPN (hepsin)
- SLC48A1 (solute carrier family 48 member 1)
- MAPK13 (mitogen-activated protein kinase 13)
- APOBEC3G (apolipoprotein B mRNA editing enzyme catalytic subunit 3G)
- SLC7A11 (solute carrier family 7 member 11)
- GREB1 (growth regulating estrogen receptor binding 1)
- SOX18 (SRY-box transcription factor 18)
- TSPAN8 (tetraspanin 8)
- SERPINA5 (serpin family A member 5)
- ANO1 (anoctamin 1)
- ZIM2 (zinc finger imprinted 2)
- APOA1 (apolipoprotein A1)
- ELAPOR1 (endosome-lysosome associated apoptosis and autophagy regulator 1)
- HLA-DRB3 (major histocompatibility complex, class II, DR beta 3)
- CHL1 (cell adhesion molecule L1 like)
- RYR1 (ryanodine receptor 1)
- TCAP (titin-cap)
- CEBPG (CCAAT enhancer binding protein gamma)
- SLC25A1 (solute carrier family 25 member 1)
- CHST2 (carbohydrate sulfotransferase 2)
- MATN2 (matrilin 2)
- C7 (complement C7)
- USF2 (upstream transcription factor 2, c-fos interacting)
- TOX (thymocyte selection associated high mobility group box)
- INHBB (inhibin subunit beta B)
- PIWIL1 (piwi like RNA-mediated gene silencing 1)
- PLBD1 (phospholipase B domain containing 1)
- GMPR (guanosine monophosphate reductase)
- HOXD1 (homeobox D1)
